# Syndactyly type 2

Organism: Homo sapiens
Source: Enrichr library Rare Diseases AutoRIF Gene Lists
Set type: genes associated with a disease
Resource: https://amp.pharm.mssm.edu/geneshot/

Genes (188):
ABR, ACD, ACE, AKAP5, AKT3, ALX4, ANG, APC, BAX, BMP1, BMP2, BMP4, BMP7, BMPR1A, BRCA1, BRCA2, C3, C5, C6, CA2, CACNA1C, CACNA1D, CACNA1S, CASP3, CASP8,
CASP9, CASQ2, CAV1, CBL, CBS, CDA, CDH3, CDK5, CKAP2, CKAP2L, CNTNAP2, COL2A1, CPLANE1, CREBBP, CRIM1, CRYAB, CTNNA3, DHPS, DKK1, DLX1, DLX2, DLX5, DMPK, DVL2, EFNB1,
EGF, EGFR, EN1, EP300, EPG5, EPHA7, ESRP1, EVX2, FAS, FBLN1, FBN1, FGF1, FGF10, FGF19, FGF2, FGF23, FGF4, FGF6, FGF7, FGF8, FGF9, FGFR1, FGFR2, FGFR3, FGFR4,
FH, FLNA, FOS, FOXE1, FRS2, FSTL1, GCK, GEM, GJA1, GLI1, GLI2, GLI3, GRB2, HBM, HOXA13, HOXA4, HOXD1, HOXD10, HOXD11, HOXD12, HOXD13, HOXD3, HOXD8, IDS, IFT38,
IHH, IKZF1, IRF6, KCNE1, KCNE2, KCNH2, KCNJ2, KCNQ1, KIN, LMBR1, LMNA, LOX, LRP4, LRP5, LSS, MAGEA4, MAP3K1, MAPK1, MEF2C, MMUT, MSC, MSX2, MTHFR, MTM1, MUSK,
MYC, MYCN, MYL11, MYOT, NAV1, NEK1, NOM1, OFD1, OLAH, PALM, PAM, PIK3CA, PIK3R2, PKP2, PLCG1, PRICKLE1, PRKCA, PTBP2, PTER, PTPN11, REN, RET, RHOA, RIPK4, RNF32,
ROR2, RUNX2, RYR1, RYR2, RYR3, SCN5A, SEC23B, SELENON, SFRP2, SHANK3, SHH, SLA, SLC2A1, SMAD1, SMOC1, SOST, SOX9, SP6, SPARC, SPP1, STAR, STK36, STRC, SUFU, TBX4,
TBX5, TFAP2A, TG, TGFB1, TGFB3, TRIO, TRPM2, TWIST1, VWF, WNT3A, WNT5A, WNT5B, WNT7A
